# oculocutaneous albinism

Organism: Mus musculus
Source: Alliance of Genome Resources disease annotations
Evidence codes: IEA electronic annotation; TAS traceable author statement

A syndrome characterized by abnormal pigmentation of the skin, hair and eyes.

Associated genes (7):
- Tyr (tyrosinase): implicated, TAS (Tyr<c-2J>) PMID:21968110; TAS (Tyr<c-h>) PMID:21968110 | implicated via orthology, IEA based on TYR (Hsa), Tyr (Rno), tyr (Dre)
- Hps1 (HPS1, biogenesis of lysosomal organelles complex 3 subunit 1): implicated via orthology, IEA based on HPS1 (Hsa)
- Slc45a2 (solute carrier family 45, member 2): implicated, TAS (Slc45a2<Uw-dbr>) PMID:9864865; TAS (Slc45a2<uw-bls>); TAS (Slc45a2<uw>) PMID:9864865; 3 more
- Nsf (N-ethylmaleimide sensitive fusion protein): implicated via orthology, IEA based on nsfb (Dre)
- Dct (dopachrome tautomerase): implicated via orthology, IEA based on DCT (Hsa), dct (Dre), tyr-6 (Cel)
- Oca2 (oculocutaneous albinism II): implicated, TAS (Oca2<p-6Btlr>) | implicated via orthology, IEA based on OCA2 (Hsa)
- Tyrp1 (tyrosinase-related protein 1): implicated via orthology, IEA based on TYRP1 (Hsa), tyr-6 (Cel)

Further genes annotated to more specific terms (30):
- Wdfy4 (WD repeat and FYVE domain containing 4)
- Dtnbp1 (dystrobrevin binding protein 1)
- Ap3b1 (adaptor-related protein complex 3, beta 1 subunit)
- Bloc1s3 (biogenesis of lysosomal organelles complex-1, subunit 3)
- Bloc1s1 (biogenesis of lysosomal organelles complex-1, subunit 1)
- Kxd1 (KxDL motif containing 1)
- Slc7a11 (solute carrier family 7 (cationic amino acid transporter, y+ system), member 11)
- Ap3d1 (adaptor-related protein complex 3, delta 1 subunit)
- Lrmda (leucine rich melanocyte differentiation associated)
- Rabggta (Rab geranylgeranyl transferase, a subunit)
- Hps5 (HPS5, biogenesis of lysosomal organelles complex 2 subunit 2)
- Vps33a (VPS33A CORVET/HOPS core subunit)
- Hps6 (HPS6, biogenesis of lysosomal organelles complex 2 subunit 3)
- Snapin (SNAP-associated protein)
- Slc24a5 (solute carrier family 24, member 5)
- Mc1r (melanocortin 1 receptor)
- Bloc1s5 (biogenesis of lysosomal organelles complex-1, subunit 5, muted)
- Bloc1s2 (biogenesis of lysosomal organelles complex-1, subunit 2)
- Rab38 (RAB38, member RAS oncogene family)
- Mitf (melanogenesis associated transcription factor)
- Bloc1s4 (biogenesis of lysosomal organelles complex-1, subunit 4, cappuccino)
- Rab27a (RAB27A, member RAS oncogene family)
- Lyst (lysosomal trafficking regulator)
- Ccz1 (CCZ1 vacuolar protein trafficking and biogenesis associated)
- Cxcr4 (C-X-C motif chemokine receptor 4)
- Wdfy3 (WD repeat and FYVE domain containing 3)
- Hps3 (HPS3, biogenesis of lysosomal organelles complex 2 subunit 1)
- Ccl5 (C-C motif chemokine ligand 5)
- Hps4 (HPS4, biogenesis of lysosomal organelles complex 3 subunit 2)
- Bloc1s6 (biogenesis of lysosomal organelles complex-1, subunit 6, pallidin)

Identifier: DOID:0050632
Synonyms: tyrosinase-negative albinism; tyrosinase-positive albinism; yellow mutant albinism
Parent terms: is a autosomal recessive disease; is a syndrome; is a Albinism
Child terms with annotated genes: Tietz syndrome (1); Nonsyndromic Oculocutaneous Albinism (7); Syndromic Oculocutaneous Albinism (27)
